sperm capacitation
Mus musculus, Gene Ontology annotations

A process required for sperm to reach fertilization competence. Sperm undergo an incompletely understood series of morphological and molecular maturational processes, termed capacitation, involving, among other processes, protein tyrosine phosphorylation and increased intracellular calcium.

Identifier: GO:0048240
Parent terms: is a developmental process involved in reproduction; is a cellular process involved in reproduction in multicellular organism; is a cell maturation; part of spermatid development
Child terms with annotated genes: positive regulation of flagellated sperm motility involved in capacitation (4)
Aspect: biological process
Evidence codes: IBA biological aspect of ancestor; IDA direct assay; IEA electronic annotation; IMP mutant phenotype; ISA sequence alignment; ISO sequence orthology; NAS non-traceable author statement; TAS traceable author statement

Genes annotated directly (36):
- Abhd2 (abhydrolase domain containing 2): involved in, IBA; IEA; ISO
- Bsph1 (binder of sperm protein homolog 1): acts upstream of or within, IDA PMID:22539676 | involved in, IEA; IBA
- Bsph2 (binder of sperm protein homolog 2): involved in, IBA
- Cabyr (calcium binding tyrosine phosphorylation regulated): involved in, NAS PMID:20731842; IEA
- Calca (calcitonin/calcitonin-related polypeptide, alpha): acts upstream of or within, ISA PMID:12704735
- Capstert (catsper channel auxiliary subunit tau): acts upstream of or within, IMP PMID:34919125 | involved in, IMP PMID:34998468
- Catsper1 (cation channel, sperm associated 1): involved in, NAS PMID:30239785
- Catsper2 (cation channel, sperm associated 2): acts upstream of or within, IMP PMID:14657366 | involved in, NAS PMID:30239785; IBA
- Catsper3 (cation channel, sperm associated 3): acts upstream of or within, IMP (occurs in sperm) PMID:17227845 | involved in, NAS PMID:30239785; IBA
- Catsper4 (cation channel, sperm associated 4): acts upstream of or within, IMP PMID:17227845 | involved in, NAS PMID:30239785; IBA
- Catsperb (cation channel sperm associated auxiliary subunit beta): acts upstream of or within, TAS (occurs in testis) PMID:18689890 | involved in, NAS PMID:30239785; IBA
- Catsperd (cation channel sperm associated auxiliary subunit delta): involved in, IMP PMID:21224844; NAS PMID:30239785; IBA
- Catspere1 (cation channel sperm associated auxiliary subunit epsilon 1): involved in, NAS PMID:30239785; IBA
- Catspere2 (cation channel sperm associated auxiliary subunit epsilon 2): involved in, IBA
- Catsperg2 (cation channel sperm associated auxiliary subunit gamma 2): involved in, NAS PMID:30239785
- Catsperh (catsper channel auxiliary subunit eta): involved in, NAS PMID:30239785
- Catsperq (catsper channel auxiliary subunit theta): involved in, NAS PMID:30239785
- Catsperz (cation channel sperm associated auxiliary subunit zeta): involved in, IMP PMID:28226241; NAS PMID:30239785; IDA PMID:31056283; IEA; 1 more
- Cftr (CF transmembrane conductance regulator): involved in, IMP PMID:21976599
- Dld (dihydrolipoamide dehydrogenase): acts upstream of or within, IDA PMID:15888450
- Efcab9 (EF-hand calcium binding domain 9): involved in, NAS PMID:30239785; IDA PMID:31056283; IBA
- Pcsk4 (proprotein convertase subtilisin/kexin type 4): acts upstream of or within, IMP PMID:16371590 | involved in, IMP PMID:19342015; IDA PMID:21302280
- Pebp1 (phosphatidylethanolamine binding protein 1): acts upstream of or within, IDA (occurs in sperm) PMID:16183867
- Prkaca (protein kinase, cAMP dependent, catalytic, alpha): involved in, IDA PMID:19560455
- Ropn1 (ropporin, rhophilin associated protein 1): acts upstream of or within, IMP PMID:23303679 | involved in, IBA; IEA
- Ropn1l (ropporin 1-like): acts upstream of or within, IMP PMID:23303679 | involved in, IBA; IEA
- Semg1 (semenogelin 1): acts upstream of or within, IDA (occurs in sperm) PMID:17123940
- Septin4 (septin 4): acts upstream of or within, IMP PMID:15737931
- Slc22a14 (solute carrier family 22 (organic cation transporter), member 14): acts upstream of or within, IMP (occurs in sperm) PMID:27811987
- Slc26a3 (solute carrier family 26, member 3): involved in, IMP PMID:21976599
- Slc26a6 (solute carrier family 26, member 6): involved in, IMP PMID:21976599
- Slco6c1 (solute carrier organic anion transporter family, member 6c1): involved in, NAS PMID:30239785
- Spink1 (serine peptidase inhibitor, Kazal type 1): acts upstream of or within, IDA PMID:22228629
- Svs3a (seminal vesicle secretory protein 3A): involved in, IBA
- Tssk3 (testis-specific serine kinase 3): involved in, NAS PMID:11597141
- Zmynd12 (zinc finger, MYND domain containing 12): involved in, IMP PMID:39066891

Complexes and other annotated entities (1):
- CatSpermasome complex, gamma subunit variant 2: involved in, NAS PMID:30239785

Further genes annotated to more specific terms (4):
Ccr6, Defb1, Iqcf1, Rnase9
